Organism: Homo sapiens
Source: miEAA, HMDD precursor

microRNAs (4):
hsa-mir-21 hsa-mir-31 hsa-mir-146b hsa-mir-223

microRNA set: Intestinal Schistosomiasis
